Organism: Homo sapiens
Source: Harmonizome dataset DisGeNET Gene-Phenotype Associations
Set type: phenotype
Association: gene-phenotype associations curated from genetic association studies
Measurement: genetic association by data aggregation from genome-wide association and other genetic association studies

Genes (15):
CCN2, GLB1, LSAMP, NUSAP1, LCT, HFE, SLC22A1, CFTR, APOL1, MCM6, OXT, LAMP3, POU2F1, LNPK, SBK1

Gene set: Lactase Persistence
Link: https://www.disgenet.org/browser/0/1/0/C1857231
